Organism: Homo sapiens
Source: Harmonizome dataset GO Biological Process Annotations
Set type: biological process
Association: gene-biological process associations from curated gene annotations
Measurement: association by literature curation

Genes (47):
- ANKRD1 (ankyrin repeat domain 1)
- ATM (ATM serine/threonine kinase)
- ATR (ATR checkpoint kinase)
- BCL2L12 (BCL2 like 12)
- BDKRB2 (bradykinin receptor B2)
- CD44 (CD44 molecule (IN blood group))
- CD74 (CD74 molecule)
- CDK5RAP3 (CDK5 regulatory subunit associated protein 3)
- CHD5 (chromodomain helicase DNA binding protein 5)
- DDX5 (DEAD-box helicase 5)
- DYRK1A (dual specificity tyrosine phosphorylation regulated kinase 1A)
- EEF1E1 (eukaryotic translation elongation factor 1 epsilon 1)
- ELL3 (elongation factor for RNA polymerase II 3)
- HEXIM1 (HEXIM P-TEFb complex subunit 1)
- HIC1 (HIC ZBTB transcriptional repressor 1)
- HIPK4 (homeodomain interacting protein kinase 4)
- ING2 (inhibitor of growth family member 2)
- KDM1A (lysine demethylase 1A)
- KMT5A (lysine methyltransferase 5A)
- MDM2 (MDM2 proto-oncogene)
- MIF (macrophage migration inhibitory factor)
- MSX1 (msh homeobox 1)
- MUC1 (mucin 1, cell surface associated)
- PLA2R1 (phospholipase A2 receptor 1)
- PMAIP1 (phorbol-12-myristate-13-acetate-induced protein 1)
- PSMD10 (proteasome 26S subunit, non-ATPase 10)
- RFFL (ring finger and FYVE like domain containing E3 ubiquitin protein ligase)
- RNF34 (ring finger protein 34)
- RRM2B (ribonucleotide reductase regulatory TP53 inducible subunit M2B)
- RRN3 (RNA polymerase I transcription factor RRN3)
- SENP2 (SUMO specific peptidase 2)
- SIRT1 (sirtuin 1)
- SMYD2 (SET and MYND domain containing 2)
- SNAI1 (snail family transcriptional repressor 1)
- SNAI2 (snail family transcriptional repressor 2)
- SPRED1 (sprouty related EVH1 domain containing 1)
- SPRED2 (sprouty related EVH1 domain containing 2)
- STEAP3 (STEAP3 metalloreductase)
- TAF9 (TATA-box binding protein associated factor 9)
- TAF9B (TATA-box binding protein associated factor 9b)
- TP53 (tumor protein p53)
- TP73 (tumor protein p73)
- TRIAP1 (TP53 regulated inhibitor of apoptosis 1)
- TRIM24 (tripartite motif containing 24)
- TWIST1 (twist family bHLH transcription factor 1)
- UBB (ubiquitin B)
- ZNF385A (zinc finger protein 385A)

Gene set: regulation of signal transduction by p53 class mediator
Any process that modulates the frequency, rate or extent of signal transduction by p53 class mediator. (Gene Ontology, GO_1901796)
Link: http://amigo.geneontology.org/amigo/term/GO:1901796
